gallstones
Homo sapiens, Harmonizome dataset GeneRIF Biological Term Annotations

Solid crystalline precipitates in the BILIARY TRACT, usually formed in the GALLBLADDER, resulting in the condition of CHOLELITHIASIS. Gallstones, derived from the BILE, consist mainly of calcium, cholesterol, or bilirubin. (Experimental Factor Ontology, EFO_0004210)

Set type: biological term
Association: gene-biological term associations from literature-supported statements describing functions of genes
Measurement: association by literature curation

Genes (17):
- ABCB11 (ATP binding cassette subfamily B member 11)
- ABCB4 (ATP binding cassette subfamily B member 4)
- ABCG5 (ATP binding cassette subfamily G member 5)
- ABCG8 (ATP binding cassette subfamily G member 8)
- APOB (apolipoprotein B)
- APOE (apolipoprotein E)
- EGFR (epidermal growth factor receptor)
- IL1B (interleukin 1 beta)
- IL1RN (interleukin 1 receptor antagonist)
- LEP (leptin)
- LEPR (leptin receptor)
- MUC5AC (mucin 5AC, oligomeric mucus/gel-forming)
- PTGS2 (prostaglandin-endoperoxide synthase 2)
- RBP4 (retinol binding protein 4)
- TNF (tumor necrosis factor)
- UGT1A1 (UDP glucuronosyltransferase family 1 member A1)
- VIPR1 (vasoactive intestinal peptide receptor 1)
